Organism: Bos taurus
Source: Gene Ontology annotations
Aspect: biological process
Evidence codes: IEA electronic annotation; ISS sequence or structural similarity

Genes annotated directly (3):
- WRAP53 (WD repeat containing antisense to TP53): involved in, IEA; ISS
- MRNIP (MRN complex interacting protein): involved in, IEA; ISS
- WDR48 (WD repeat domain 48): involved in, IEA; ISS

Genes annotated directly: involved in, IEA (20):
- RUVBL1 (RuvB like AAA ATPase 1)
- PIAS4 (protein inhibitor of activated STAT 4)
- MRGBP (MRG domain binding protein)
- TIMELESS (timeless circadian regulator)
- RAD51AP1 (RAD51 associated protein 1)
- VPS72 (vacuolar protein sorting 72 homolog)
- SKP2 (S-phase kinase associated protein 2)
- ACTL6A (actin like 6A)
- HDGFL2 (HDGF like 2)
- ING3 (inhibitor of growth family member 3)
- FUS (FUS RNA binding protein)
- RUVBL2 (RuvB like AAA ATPase 2)
- HELQ (helicase, POLQ like)
- WAS (WASP actin nucleation promoting factor)
- CREBBP (CREB binding protein)
- YEATS4 (YEATS domain containing 4)
- ERCC6 (ERCC excision repair 6, chromatin remodeling factor)
- MBTD1 (mbt domain containing 1)
- KAT5 (lysine acetyltransferase 5)
- ACTB (actin beta)

Genes annotated directly: involved in, ISS (6):
- ACTR2 (actin related protein 2)
- OOEP (oocyte expressed protein)
- PARP1 (poly(ADP-ribose) polymerase 1)
- RNF126 (ring finger protein 126)
- RNF8 (ring finger protein 8)
- UCHL3 (ubiquitin C-terminal hydrolase L3)

GO term: positive regulation of double-strand break repair via homologous recombination
Any process that activates or increases the frequency, rate or extent of double-strand break repair via homologous recombination.
Identifier: GO:1905168
Synonyms: positive regulation of HDR; positive regulation of homologous recombinational repair; positive regulation of homology-directed repair; positive regulation of HRR; positive regulation of Rad51-dependent recombinational repair; positive regulation of Rhp51-dependent recombinational repair
Parent terms: is a regulation of double-strand break repair via homologous recombination; is a positive regulation of DNA recombination; is a positive regulation of double-strand break repair
Regulates: positively regulates double-strand break repair via homologous recombination
